skeletal muscle myosin thick filament assembly
Homo sapiens, Gene Ontology annotations

The aggregation, arrangement and bonding together of proteins to form the myosin-based thick filaments of myofibrils in skeletal muscle.

Identifier: GO:0030241
Parent terms: is a striated muscle myosin thick filament assembly; part of skeletal myofibril assembly
Aspect: biological process
Evidence codes: IBA biological aspect of ancestor; IMP mutant phenotype; ISS sequence or structural similarity

Genes annotated directly (3):
- MYH11 (myosin heavy chain 11): involved in, ISS
- TCAP (titin-cap): involved in, IMP PMID:9817758; IBA
- TTN (titin): involved in, IMP PMID:9817758
